Organism: Homo sapiens
Source: ChEA3 tissue library, urinary
Content: genes co-expressed with the factor in samples of this tissue

Co-expressed genes (300):
SLC60A2P1, RP5-928E24.4, LYPD4, CTD-2062F14.2, RP11-324H7.1, RP11-154D6.2, RP11-956J14.2, NACA4P, NEUROD2, ELAVL3, RP11-179A10.2, RIC8B, KLLN, B3GAT2, DCD, RPS6KA6, NR2E1, ARHGEF26, TCEA1P2, RP11-38O23.4, BCL2L2-PABPN1, NAP1L1P3, RP13-93L13.2, CRB1, YWHAZP2,
RGS16, KCNJ3, RPSAP48, RP11-354K4.1, NPM1P40, CTD-2179L22.1, RP11-484L7.1, ERC2, CELF4, AIMP1P1, RPL34P27, FGF23, SLITRK3, ZFP91-CNTF, NEUROD1, SLC6A11, SC22CB-1E7.1, MEIOSIN, FAM76A, GDPGP1, PTMAP1, SHISAL2B, RPL4P4, RP4-682C21.2, AP000568.2,
PABPC3, CTC-487M23.8, PA2G4P2, IL5RA, RP11-54O7.10, ATP4A, EPB41, TMCO5B, FRG1, PTMAP8, MTHFD1P1, GTF2IP9, CACNG2, THAP12P9, HSPA9P1, POLR2MP1, DRC5, BEND5, EEF1A1P31, RP11-480I12.2, AGGF1P8, UBA52P6, SRRM4, LARP4P, SEC63P1,
CPEB1, RP11-106D4.3, SSX5, PLA2G7, RPL5P3, EIF5P1, RPL19P14, YWHAEP5, HSP90AB7P, RP13-75G22.1, RP11-482L11.1, PRKAR1AP1, HNRNPA3P1, CTC-308K20.4, RP13-347D8.1, CHCHD3P3, RP11-290O12.1, RP11-241F15.9, ANP32BP3, OR7E162P, AC007238.1, OSBPL6, RP4-800M22.1, GGNBP2, PTGES3P1,
TREML2, RP11-956A19.1, VTA1P2, RP11-386M24.4, CTB-52I2.4, ELL2P1, RP11-548H18.2, RBM8B, HNRNPA3P15, RP11-722G7.1, CTB-158E9.2, NACA3P, ST13P18, RP11-325P15.2, RP11-641C17.1, IRAK1BP1, HNRNPA3P16, AC099535.4, RPS4XP3, COPS5P1, HSPD1P8, RP11-126D17.1, CHRNA2, RP11-434I12.5, CTD-2102P23.1,
H3-5, GRID1, SUCLA2P3, GOT2P2, RP11-6F2.3, UBBP4, RP11-161H23.10, MTRNR2L13, RP11-265B8.5, RP11-286H14.4, PDIA3P1, AL138479.3, PSMC1P8, PTBP1P, GOLM2P1, RP3-432I18.1, CBX3P4, PHOX2A, RPL17P51, RPLP1P11, SDAD1P2, SLC25A5P8, SUCLG2P2, RPL4P3, RP11-471G13.2,
AC009502.1, RPS17P2, RP11-672L10.5, OR7A17, LST1, RP6-29D12.3, VTI1BP1, RP11-51O6.1, RP11-524L6.2, ZNF625, CYCSP42, ZNF688, RP11-492I2.1, HNRNPA1P18, RPL30P14, RP5-836E8.1, RPL5P8, RP6-218J18.2, HNRNPA1P46, VWA8P1, RPL24P4, NDUFAF4P1, PAICSP2, NUCKS1P1, BRAFP1,
HNRNPH1P2, AC079305.5, RP11-30M20.1, RP5-837J1.1, LA16C-360H6.2, CHCHD4P4, NUS1P1, RP11-697N18.1, AC009413.2, RIOK3P1, USP9YP21, NPM1P8, TUBB4BP7, RP11-23F23.3, RP11-129H15.4, ATP5F1BP1, VDAC1P10, CYCSP52, CTA-714B7.4, RPL35P5, KRT26, RP4-775C13.1, CTB-95D12.1, EEF1B2P2, CYLC2,
ACTG1P17, RP4-580O19.2, XXBAC-B444P24.10, PSMC1P10, RP11-804H8.5, LRRC69, RP11-229A12.2, CTB-85P21.1, AC092573.2, AFG3L2P1, UBE2HP1, RP11-123M21.2, AC006116.22, BTF3L4P3, PPP1R1C, RP11-543B16.2, RP4-592A1.2, RP11-295H24.3, SERBP1P6, RP11-438O11.1, EEF1A1P12, RP11-676M6.1, ALDOAP2, ARL6IP1P1, RPL17P20,
KRT8P10, RP1-319M7.2, TMEM229A, RP5-1041C10.3, MAPRE1P1, AC092638.2, RP3-393P12.1, CTD-2122P11.1, RP3-514P16.1, OR7E59P, CBX3P5, AC111200.7, AC005795.1, CTC-325H20.7, CTD-2538A21.1, ANP32BP1, RP11-603K19.1, RP11-355K23B.1, YWHAQP7, COX20P2, KB-1205A7.1, RP11-166J22.1, AC004854.5, RPS7P11, RP11-347H15.2,
COP1P1, RP11-92C4.4, HMGN2P22, RPL30P2, COX11P1, HSPA1L, AC114755.4, YBX1P6, VDAC1P2, RPS8P6, HSP90AB6P, AC013470.6, CHCHD3P1, TLK1, SNAP23P1, RBMY2FP, AC002056.3, RP11-759L5.2, POTEKP, RP11-585F1.8, RP11-389O22.4, RP3-467N11.2, RP11-451J24.1, RPS7P6, RP11-343B5.1,
PAQR9, RP1-146I3.1, ABCF2P1, RP11-369G6.2, RPL36AP6, RP11-490K7.1, TMED10P1, COX6CP16, MRPL2P1, C1DP2, RP11-154D3.1, AC104076.2, AC000077.2, HSP90AB3P, RP11-305L7.5, COX6CP10, SNRPCP8, PNKDP1, RP11-481K9.4, AC138517.6, HMGB3P6, RPL7AP60, RP1-91J24.1, HNRNPA3P2, RP11-829H16.2

Transcription factor: SIX3 (SIX homeobox 3)
